# IMP biosynthetic process

Organism: Danio rerio
Source: Gene Ontology annotations
Aspect: biological process
Evidence codes: IBA biological aspect of ancestor; IEA electronic annotation

The chemical reactions and pathways resulting in the formation of IMP, inosine monophosphate.

Genes annotated directly (3):
- ampd3a (adenosine monophosphate deaminase 3a): involved in, IBA
- ampd2b (adenosine monophosphate deaminase 2b): involved in, IBA; IEA
- ampd2a (adenosine monophosphate deaminase 2a): involved in, IBA; IEA

Further genes annotated to more specific terms (5):
paics, si:dkey-261j15.2, adsl, pfas, prtfdc1a

Identifier: GO:0006188
Synonyms: IMP anabolism; IMP biosynthesis; IMP formation; IMP synthesis
Parent terms: is a purine ribonucleotide biosynthetic process; is a purine ribonucleoside monophosphate biosynthetic process; is a IMP metabolic process
Child terms with annotated genes: 'de novo' IMP biosynthetic process (4); IMP salvage (4)
